XPO1 (exportin 1)
Homo sapiens, TransmiR v3, ChIP-seq

Level 1: binding at a predicted promoter (40):
hsa-let-7a-3, hsa-let-7b, hsa-mir-10396a, hsa-mir-10397, hsa-mir-10399, hsa-mir-10a, hsa-mir-128-1, hsa-mir-128-2, hsa-mir-1284, hsa-mir-1288, hsa-mir-15a, hsa-mir-15b, hsa-mir-16-1, hsa-mir-16-2, hsa-mir-1843, hsa-mir-301a, hsa-mir-3140, hsa-mir-3195, hsa-mir-3610, hsa-mir-3613, hsa-mir-3619, hsa-mir-3648-2, hsa-mir-3665, hsa-mir-4442, hsa-mir-4453,
hsa-mir-4466, hsa-mir-454, hsa-mir-4657, hsa-mir-4729, hsa-mir-4740, hsa-mir-4753, hsa-mir-4762, hsa-mir-4763, hsa-mir-5087, hsa-mir-550a-1, hsa-mir-579, hsa-mir-6077, hsa-mir-613, hsa-mir-620, hsa-mir-636

Level 2: binding at a promoter supported by high-throughput data (9):
- hsa-mir-4470
- hsa-mir-4511
- hsa-mir-548a-3
- hsa-mir-4485
- hsa-mir-1296
- hsa-mir-548aq
- hsa-mir-6502
- hsa-mir-4422
- hsa-mir-4738
